macroautophagy
Homo sapiens, Harmonizome dataset GO Biological Process Annotations 2023

The major inducible pathway for the general turnover of cytoplasmic constituents in eukaryotic cells, it is also responsible for the degradation of active cytoplasmic enzymes and organelles during nutrient starvation. Macroautophagy involves the formation of double-membrane-bounded autophagosomes which enclose the cytoplasmic constituent targeted for degradation in a membrane-bounded structure, which then fuse with the lysosome (or vacuole) releasing a single-membrane-bounded autophagic bodies which are then degraded within the lysosome (or vacuole). Though once thought to be a purely non-selective process, it appears that some types of macroautophagy, e.g. macropexophagy, macromitophagy, may involve selective targeting of the targets to be degraded. (Gene Ontology, GO_0016236)

Link: http://amigo.geneontology.org/amigo/term/GO_0016236
Set type: biological process
Association: gene-biological process associations from curated gene annotations
Measurement: association by literature curation

Genes (105):
MAP1LC3B2, VAMP7, SQSTM1, ATG7, MTMR3, VTI1A, STX17, MAP1LC3B, VAMP8, CHMP4A, UBA5, VPS37C, PIK3R4, CHMP6, TOM1, VTI1B, TSG101, GABARAPL2, SRC, SNX14, TBC1D5, LIX1, SPG11, STAM, BECN1,
EPG5, CHMP2B, VPS25, VPS37D, PLEKHM1, VPS41, CHMP3, PRKN, GABARAPL3, TMEM74, CALCOCO2, ATG14, PGAM5, VPS4B, VPS4A, MAP1LC3C, PIK3C3, ATP13A2, VPS36, ATG12, PIP4K2B, LIX1L, VPS16, HGS, ATG4B,
UVRAG, VPS37A, CHMP2A, TCIRG1, VPS37B, ATG16L2, MVB12A, ZFYVE1, LAMP2, ACBD5, ULK1, STAM2, VIPAS39, VPS33A, IRGM, KLHL3, TGFB1, VPS33B, MTMR14, PLAA, STK3, WIPI2, EI24, CALR, TECPR1,
VHL, SNF8, SNAP29, HDAC10, UBXN6, CHMP4C, CHMP1B, CHMP7, ATG16L1, CHMP5, VPS39, MAP1LC3A, UBQLN1, PIP4K2A, ZFYVE26, ILRUN, VPS28, GABARAP, VCP, SNX18, VTA1, NBR1, YOD1, CHMP1A, ARL8B,
ATG10, ATG5, RUBCNL, CLN3, GABARAPL1
